Organism: Mus musculus
Source: MSigDB 2026.2.Mm, GO biological process

Members (44):
- Ddx3x (DEAD box helicase 3, X-linked)
- Ythdf2 (YTH N6-methyladenosine RNA binding protein 2)
- Ang5 (angiogenin, ribonuclease A family, member 5)
- Tia1 (cytotoxic granule-associated RNA binding protein 1)
- Ogfod1 (2-oxoglutarate and iron-dependent oxygenase domain containing 1)
- Ang4 (angiogenin, ribonuclease A family, member 4)
- Ddx6 (DEAD-box helicase 6)
- Rps23 (ribosomal protein S23)
- Atxn2l (ataxin 2-like)
- Heca (hdc homolog, cell cycle regulator)
- Styxl1 (serine/threonine/tyrosine interacting-like 1)
- Hif1a (hypoxia inducible factor 1, alpha subunit)
- G3bp1 (G3BP stress granule assembly factor 1)
- Caprin1 (cell cycle associated protein 1)
- Bicd1 (BICD cargo adaptor 1)
- Ythdf3 (YTH N6-methyladenosine RNA binding protein 3)
- Prkaa2 (protein kinase, AMP-activated, alpha 2 catalytic subunit)
- Atxn2 (ataxin 2)
- Dazap2 (DAZ associated protein 2)
- Atg5 (autophagy related 5)
- Ang6 (angiogenin, ribonuclease A family, member 6)
- Usp10 (ubiquitin specific peptidase 10)
- Trim21 (tripartite motif-containing 21)
- Cirbp (cold inducible RNA binding protein)
- Eif2s1 (eukaryotic translation initiation factor 2, subunit 1 alpha)
- C9orf72 (C9orf72, member of C9orf72-SMCR8 complex)
- Grb7 (growth factor receptor bound protein 7)
- Dync1h1 (dynein cytoplasmic 1 heavy chain 1)
- Mettl1 (methyltransferase 1, tRNA methylguanosine)
- Ubap2l (ubiquitin-associated protein 2-like)
- Igf2bp1 (insulin-like growth factor 2 mRNA binding protein 1)
- Qki (quaking, KH domain containing RNA binding)
- Prrc2c (proline-rich coiled-coil 2C)
- Ythdf1 (YTH N6-methyladenosine RNA binding protein 1)
- Prkaa1 (protein kinase, AMP-activated, alpha 1 catalytic subunit)
- Ang2 (angiogenin, ribonuclease A family, member 2)
- Becn1 (beclin 1, autophagy related)
- Lsm14a (LSM14A mRNA processing body assembly factor)
- Fmr1 (fragile X messenger ribonucleoprotein 1)
- Ang (angiogenin, ribonuclease, RNase A family, 5)
- Hsf1 (heat shock factor 1)
- G3bp2 (G3BP stress granule assembly factor 2)
- Pum2 (pumilio RNA-binding family member 2)
- Csde1 (cold shock domain containing E1, RNA binding)

Gene list: GOBP_CYTOPLASMIC_STRESS_GRANULE_ASSEMBLY
cytoplasmic stress granule assembly
Exact source: GO:0034063
